Organism: Homo sapiens
Source: DisGeNET, curated associations
Class: Disease or Syndrome

Associated genes (4):
- IGSF1 (immunoglobulin superfamily member 1): score 0.40; GENOMICS_ENGLAND; 1 papers
- TSHB (thyroid stimulating hormone subunit beta): score 0.36; CTD; 2 papers
- TRHR (thyrotropin releasing hormone receptor): score 0.31; CTD; 1 papers
- SLC30A10 (solute carrier family 30 member 10): score 0.30; CTD; 1 papers

Disease: Central hypothyroidism
UMLS: C0271801
